# somatic gonad morphology variant

Organism: Caenorhabditis elegans
Source: WormBase phenotype annotations

Animals exhibit variations in the form, structure or composition of the components of the gonad that are separate from the germline proper compared to control animals.

Genes whose perturbation gives this phenotype (16):
- sax-2 (MOR2-PAG1_N domain-containing protein;Protein furry C-terminal domain-containing protein): (allele) WBPaper00027335
- K12C11.1 (Peptidase M24 domain-containing protein;Xaa-Pro dipeptidase): (allele) WBPaper00035491
- rsp-6 (putative splicing factor, arginine/serine-rich 6): (RNAi) WBPaper00004261
- mog-4 (putative pre-mRNA-splicing factor ATP-dependent RNA helicase mog-4): (allele) WBPaper00001883
- ego-3: (allele) WB:WBVar00094614
- dpl-1 (Transcription factor dpl-1): (RNAi) WBPaper00033122
- ten-1 (EGF-like domain-containing protein;Teneurin-1;Tox-GHH domain-containing protein): (allele) WBPaper00032026; (RNAi) WBPaper00025239
- smo-1 (Small ubiquitin-related modifier): (allele) WBPaper00035491
- rsp-2 (putative splicing factor, arginine/serine-rich 2): (RNAi) WBPaper00004261
- uba-1 (E1 ubiquitin-activating enzyme): (allele) WBPaper00032030
- hda-1 (Histone deacetylase 1): (allele) WB:WBVar00144307
- lin-9 (Protein lin-9): (allele) WBPaper00004314
- ina-1 (Integrin alpha ina-1): (allele) WBPaper00032026
- pat-3 (Integrin beta pat-3): (RNAi) WBPaper00024961
- acr-2 (Acetylcholine receptor subunit beta-type acr-2): (allele) WB:WBVar00323212
- dgn-1 (Dystroglycan 1): (allele) WBPaper00032026

Further genes annotated to more specific terms (59):
B0412.6, B0412.7, bir-1, cdk-1, ced-10, ced-12, ced-5, ceh-18, ceh-22, cki-1, cyb-3, cyd-1, dig-1, epi-1, fos-1, fzr-1, gld-2, gon-1, hlh-2, hlh-25, hmg-1.2, hnd-1, ifd-2, ify-1, knl-2,
lam-2, let-504, let-60, let-92, lin-12, mig-5, mig-6, mtm-1, nath-10, nhr-25, nhr-6, nstp-4, par-3, pbrm-1, pha-4, piga-1, pop-1, pyp-1, rack-1, rad-54.L, rps-29, snr-2, srpa-72, sun-1, sys-1,
tba-2, tbb-2, top-3A, tra-2, unc-5, unc-6, vab-10, W10C8.17, zen-4

Identifier: WBPhenotype:0000977
Parent terms: is a gonad morphology variant
Child terms with annotated genes: gonad arm morphology variant (51); gonad displaced (7); spermatheca morphology variant (3)
